Gene list: Yolk
Species: Homo sapiens
Database: Enrichr library Jensen COMPARTMENTS
Set type: proteins located in a subcellular compartment
Resource: http://compartments.jensenlab.org/

Genes (85):
- PTGER1 (prostaglandin E receptor 1)
- PEX16 (peroxisomal biogenesis factor 16)
- CTSS (cathepsin S)
- GJB3 (gap junction protein beta 3)
- NDUFAB1 (NADH:ubiquinone oxidoreductase subunit AB1)
- CSNK2B (casein kinase 2 beta)
- AMN (amnion associated transmembrane protein)
- ALB (albumin)
- MAT1A (methionine adenosyltransferase 1A)
- GHR (growth hormone receptor)
- IDH1 (isocitrate dehydrogenase (NADP(+)) 1)
- HTR2C (5-hydroxytryptamine receptor 2C)
- LPL (lipoprotein lipase)
- RBM22 (RNA binding motif protein 22)
- RGCC (regulator of cell cycle)
- PEX11A (peroxisomal biogenesis factor 11 alpha)
- ALDOB (aldolase, fructose-bisphosphate B)
- FGA (fibrinogen alpha chain)
- LGALS3BP (galectin 3 binding protein)
- MON1A (MON1 vesicular trafficking associated A)
- FTH1 (ferritin heavy chain 1)
- XK (X-linked Kx blood group antigen, Kell and VPS13A binding protein)
- PEX19 (peroxisomal biogenesis factor 19)
- BMERB1 (bMERB domain containing 1)
- CTSL (cathepsin L)
- NKRF (NFKB repressing factor)
- RAB7A (RAB7A, member RAS oncogene family)
- DCTN2 (dynactin subunit 2)
- CTSZ (cathepsin Z)
- NT5M (5',3'-nucleotidase, mitochondrial)
- DVL1 (dishevelled segment polarity protein 1)
- MCOLN3 (mucolipin TRP cation channel 3)
- PPA1 (inorganic pyrophosphatase 1)
- SLC27A6 (solute carrier family 27 member 6)
- BMP6 (bone morphogenetic protein 6)
- APOB (apolipoprotein B)
- SEC16A (SEC16 homolog A, endoplasmic reticulum export factor)
- ANXA5 (annexin A5)
- CTSB (cathepsin B)
- ANLN (anillin, actin binding protein)
- CALM2 (calmodulin 2)
- GULP1 (GULP PTB domain containing engulfment adaptor 1)
- HMGA2 (high mobility group AT-hook 2)
- CUBN (cubilin)
- TRIM37 (tripartite motif containing 37)
- WNT8A (Wnt family member 8A)
- ANXA7 (annexin A7)
- SCN11A (sodium voltage-gated channel alpha subunit 11)
- PRDX6 (peroxiredoxin 6)
- PDLIM7 (PDZ and LIM domain 7)
- FGG (fibrinogen gamma chain)
- LCN8 (lipocalin 8)
- USO1 (USO1 vesicle transport factor)
- SYBU (syntabulin)
- LDLRAP1 (low density lipoprotein receptor adaptor protein 1)
- PCK1 (phosphoenolpyruvate carboxykinase 1)
- FGB (fibrinogen beta chain)
- EVL (Enah/Vasp-like)
- EXOC2 (exocyst complex component 2)
- PRRT2 (proline rich transmembrane protein 2)
- GNRH2 (gonadotropin releasing hormone 2)
- TMEM176B (transmembrane protein 176B)
- DDX42 (DEAD-box helicase 42)
- APOA5 (apolipoprotein A5)
- MCOLN1 (mucolipin TRP cation channel 1)
- FDX1 (ferredoxin 1)
- TCHP (trichoplein keratin filament binding)
- MADD (MAP kinase activating death domain)
- ABCD3 (ATP binding cassette subfamily D member 3)
- SHMT1 (serine hydroxymethyltransferase 1)
- IDH2 (isocitrate dehydrogenase (NADP(+)) 2)
- HSD17B4 (hydroxysteroid 17-beta dehydrogenase 4)
- SLC27A1 (solute carrier family 27 member 1)
- ABCB6 (ATP binding cassette subfamily B member 6 (LAN blood group))
- CD40LG (CD40 ligand)
- PGR (progesterone receptor)
- CTSD (cathepsin D)
- PEX11B (peroxisomal biogenesis factor 11 beta)
- FSHR (follicle stimulating hormone receptor)
- HHEX (hematopoietically expressed homeobox)
- LPA (lipoprotein(a))
- SPAG17 (sperm associated antigen 17)
- MYOF (myoferlin)
- SCN10A (sodium voltage-gated channel alpha subunit 10)
- TNFSF14 (TNF superfamily member 14)
